Organism: Homo sapiens
Source: Harmonizome dataset GeneRIF Biological Term Annotations
Set type: biological term
Association: gene-biological term associations from literature-supported statements describing functions of genes
Measurement: association by literature curation

Genes (15):
LRRK2, EZR, MET, IL6, FGFR1, FGFR2, NPPB, BICD2, CDKN1B, APOE, CRP, TIE1, PLAT, POU2F1, DCK

Gene set: extremity
